# lymphocyte chemotaxis across high endothelial venule (GO:0002518)

Organism: Homo sapiens
Source: miEAA, GO Annotations indirect mature

microRNAs (1):
hsa-miR-26b-5p
